# mir-190

Organism: Mus musculus
Source: miEAA, miRBase Family precursor

microRNAs (2):
- mmu-mir-190a
- mmu-mir-190b
